GO term: acetyl-CoA transmembrane transporter activity
Species: Sus scrofa
Database: Gene Ontology annotations
Description: Enables the transfer of acetyl-CoA from one side of a membrane to the other. Acetyl-CoA is a derivative of coenzyme A in which the sulfhydryl group is acetylated; it is a metabolite derived from several pathways (e.g. glycolysis, fatty acid oxidation, amino-acid catabolism) and is further metabolized by the tricarboxylic acid cycle. It is a key intermediate in lipid and terpenoid biosynthesis.
Identifier: GO:0008521
Parent terms: is a organophosphate ester transmembrane transporter activity; is a nucleobase-containing compound transmembrane transporter activity; is a sulfur compound transmembrane transporter activity
Aspect: molecular function
Evidence codes: IEA electronic annotation

Genes annotated directly (2):
- SLC25A47 (solute carrier family 25 member 47): enables, IEA
- SLC33A1 (solute carrier family 33 member 1): enables, IEA
